Organism: Homo sapiens
Source: Alliance of Genome Resources disease annotations
Evidence codes: IEA electronic annotation

Associated genes (1):
- LHX2 (LIM homeobox 2): implicated via orthology, IEA based on lhx2b (Dre)

Further genes annotated to more specific terms (9):
- SLC38A8 (solute carrier family 38 member 8)
- FRMD7 (FERM domain containing 7)
- MYO7A (myosin VIIA)
- PAX6 (paired box 6)
- AHR (aryl hydrocarbon receptor)
- ROBO1 (roundabout guidance receptor 1)
- CACNA1A (calcium voltage-gated channel subunit alpha1 A)
- GPR143 (G protein-coupled receptor 143)
- FGF14 (fibroblast growth factor 14)

Disease: pathologic nystagmus
Involuntary movements of the eye that are divided into two types, jerk and pendular. Jerk nystagmus has a slow phase in one direction followed by a corrective fast phase in the opposite direction, and is usually caused by central or peripheral vestibular dysfunction. Pendular nystagmus features oscillations that are of equal velocity in both directions and this condition is often associated with visual loss early in life. (Adams et al., Principles of Neurology, 6th ed, p272)
Identifier: DOID:9650
Synonyms: conjugate nystagmus; convergence nystagmus; Fatigable Positional Nystagmus; Horizontal Nystagmus; Jerk Nystagmus; Multidirectional Nystagmus
Parent terms: is a ocular motility disease
Child terms with annotated genes: episodic ataxia type 2 (1); congenital nystagmus (9)
